Gene list: wnts
Species: Homo sapiens
Database: Harmonizome dataset GeneRIF Biological Term Annotations
Set type: biological term
Association: gene-biological term associations from literature-supported statements describing functions of genes
Measurement: association by literature curation

Genes (8):
WLS, DKK1, LRP6, LRP5, SOST, NDP, WNT1, WIF1
